Auditory Neuropathy
Homo sapiens, Rat Genome Database disease ontology annotations

Identifier: DOID:9001890
Synonyms: Auditory dys-synchrony; Familial auditory neuropathy; Progressive auditory neuropathy
Parent terms: is a cortical deafness
Child terms with annotated genes: autosomal dominant auditory neuropathy 1 (1); auditory neuropathy and optic atrophy (1); autosomal recessive nonsyndromic deafness 9 (11); X-linked deafness 5 (2); autosomal dominant auditory neuropathy 3 (1); Autosomal Dominant Auditory Neuropathy 2 (1)
Evidence codes: IAGP association of genotype and phenotype

Genes annotated directly (7):
- OTOF (otoferlin): IAGP from ClinVar; IAGP from ClinVar PMID:18381613; IAGP from ClinVar PMID:25741868
- NOTCH3 (notch receptor 3): IAGP from ClinVar; IAGP from ClinVar PMID:24000151
- DIAPH3 (diaphanous related formin 3): IAGP from ClinVar PMID:25741868
- TIMM8A (translocase of inner mitochondrial membrane 8A): IAGP from ClinVar PMID:30634948
- TWNK (twinkle mtDNA helicase): IAGP from ClinVar PMID:25741868; IAGP from ClinVar PMID:27551684; IAGP from ClinVar PMID:30818899
- WFS1 (wolframin ER transmembrane glycoprotein): IAGP from ClinVar; IAGP from ClinVar PMID:25741868
- FDXR (ferredoxin reductase): IAGP from ClinVar PMID:25741868

Genes annotated directly: IAGP from ClinVar (10):
- CACNA1A (calcium voltage-gated channel subunit alpha1 A)
- CDH2 (cadherin 2)
- KIF5A (kinesin family member 5A)
- MFN2 (mitofusin 2)
- MYO7A (myosin VIIA)
- NEFL (neurofilament light chain)
- OPA1 (OPA1 mitochondrial dynamin like GTPase)
- SLC52A3 (solute carrier family 52 member 3)
- TP63 (tumor protein p63)
- TRPV4 (transient receptor potential cation channel subfamily V member 4)

Further genes annotated to more specific terms (14):
AIFM1, ATP11A, CEP135, COQ8A, DIAPH1, H1-4, MT-TL1, MYO15A, RAB33A, RAI1, SLC17A8, SLC52A2, TBC1D24, TMEM43
